Phenotype: cranial cartilage
Organism: Danio rerio
Source: ZFIN single-gene phenotypes, by affected structure or process
Aspect: zebrafish anatomy
Further genes annotated only to more specific terms: 445
Cartilage which is part of the cranium.
Identifier: ZFA:0001458
Synonyms: cranial cartilages
Parent terms: is a cartilage element; part of cranium
Child terms with annotated genes: pharyngeal arch cartilage (484); chondrocranium cartilage (171)

Genes whose perturbation gives this phenotype (110):
- zyg11 (zyg-11 family member, cell cycle regulator): (morphology) WT + MO1-zyg11 ZDB-PUB-200802-7; (hypoplastic) WT + MO1-zyg11 ZDB-PUB-200802-7
- adarb1a (adenosine deaminase RNA specific B1a): (malformed) WT + MO2-adarb1a ZDB-PUB-140514-8; (malformed) WT + MO1-adarb1a ZDB-PUB-140514-8; (malformed) WT + MO1-adarb1a + MO4-tp53 ZDB-PUB-140514-8
- acvr2aa (activin A receptor type 2Aa): (aplastic) WT + MO1-acvr2aa ZDB-PUB-050701-3
- mecom (MDS1 and EVI1 complex locus): (decreased distribution) mecom<co1005/co1005> ZDB-PUB-200212-13
- mymk (myomaker, myoblast fusion factor): (deformed) mymk<mb14/mb14> ZDB-PUB-180718-10
- chd7 (chromodomain helicase DNA binding protein 7): (malformed) chd7<ck004a/ck004a> ZDB-PUB-180122-2; (morphology) TU + MO3-chd7 ZDB-PUB-130830-6; (malformed) AB + MO2-chd7 ZDB-PUB-180122-2
- nr5a2 (nuclear receptor subfamily 5, group A, member 2): (decreased amount) WT + MO1-nr5a2 + MO2-nr5a2 ZDB-PUB-081029-15
- camk1da (calcium/calmodulin dependent protein kinase IDa): (morphology) WT + MO1-camk1da ZDB-PUB-131112-5
- macc1 (MET transcriptional regulator MACC1): (absent) WT + MO1-macc1 ZDB-PUB-130416-20; (absent) WT + MO2-macc1 ZDB-PUB-130416-20
- mych (myelocytomatosis oncogene homolog): (aplastic) AB + MO1-mych ZDB-PUB-080501-11
- vgll4l (vestigial like 4 like): (hypoplastic) WT + MO1-vgll4l ZDB-PUB-130416-20; (hypoplastic) WT + MO2-vgll4l ZDB-PUB-130416-20
- tshz2 (teashirt zinc finger homeobox 2): (absent) WT + MO1-tshz2 ZDB-PUB-130416-20; (absent) WT + MO2-tshz2 ZDB-PUB-130416-20
- smoc2 (SPARC related modular calcium binding 2): (morphology) WT + MO3-smoc2 ZDB-PUB-130416-20; (absent) WT + MO4-smoc2 ZDB-PUB-130416-20; (morphology) WT + MO4-smoc2 ZDB-PUB-130416-20
- nkx2-5 (NK2 homeobox 5): (hypoplastic) WT + MO2-nkx2.5 ZDB-PUB-170122-1; (hypoplastic) nkx2.5<vu179/vu179> ZDB-PUB-170122-1; (hypoplastic) WT + MO2-nkx2.5 + MO4-tp53 ZDB-PUB-170122-1
- vwa1 (von Willebrand factor A domain containing 1): (chondrocyte disorganized) vwa1<pkm101/pkm101>; ba2Tg (TU) ZDB-PUB-230429-51; (absent) WT + MO1-vwa1 ZDB-PUB-201006-3; (chondrocyte hypoplastic) vwa1<pkm101/pkm101>; ba2Tg (TU) ZDB-PUB-230429-51; 1 more
- polr1d (RNA polymerase I and III subunit D): (hypoplastic) polr1d<hi2393Tg/hi2393Tg> ZDB-PUB-160725-1
- plod3 (procollagen-lysine, 2-oxoglutarate 5-dioxygenase 3): (decreased size) mgt<m635/m635> (AB) ZDB-PUB-970210-31; (decreased size) mgt<m503/m503> (AB) ZDB-PUB-970210-31
- msx3 (muscle segment homeobox 3): (hypoplastic) AB + MO1-msx3 ZDB-PUB-060501-3
- sox32 (SRY-box transcription factor 32): (decreased size) sox32<ta56/ta56> ZDB-PUB-001017-2
- tmem88a (transmembrane protein 88 a): (decreased object quality) WT + MO3-tmem88a + MO4-tmem88a ZDB-PUB-130816-37
- unm_tft8: (aplastic) unm_tft8<tft8/tft8> (AB) ZDB-PUB-110119-23
- aff3 (ALF transcription elongation factor 3): (malformed) AB + CRISPR1-aff3 + CRISPR2-aff3 ZDB-PUB-240530-11
- xylt1 (xylosyltransferase I): (hypoplastic) xylt1<b1189/b1189> (AB) ZDB-PUB-110914-16; (hypoplastic) xylt1<b1128/b1128> (AB) ZDB-PUB-110914-16
- gpc4 (glypican 4): (deformed) gpc4<m119/m119> ZDB-PUB-110110-31; (extracellular matrix composition) gpc4<m119/m119> ZDB-PUB-110518-25
- creb3l2 (cAMP responsive element binding protein 3 like 2): (fibrillar collagen trimer decreased mass) creb3l2<m662/m662> (AB) ZDB-PUB-110713-27; (extracellular matrix decreased mass) creb3l2<m662/m662> (AB) ZDB-PUB-110713-27
- tgfb3 (transforming growth factor, beta 3): (hypoplastic) SING + MO1-tgfb3 ZDB-PUB-100427-5; (hypoplastic) SING + MO1-tgfb3 + MO2-tgfb3 ZDB-PUB-100427-5; (hypoplastic) SING + MO2-tgfb3 ZDB-PUB-100427-5; 1 more
- meis1b (Meis homeobox 1 b): (mislocalised) WT + MO2-meis1b ZDB-PUB-130416-20; (morphology) WT + MO2-meis1b + MO5-meis1b ZDB-PUB-130416-20
- sumf1 (sulfatase modifying factor 1): (chondrocyte disorganized) sumf1<la015919Tg/la015919Tg> (TL) ZDB-PUB-220622-49
- gria2a (glutamate ionotropic receptor AMPA type subunit 2a): (malformed) WT + MO1-gria2a + MO4-tp53 ZDB-PUB-140514-8; (malformed) WT + MO1-gria2a ZDB-PUB-140514-8
- radil (Ras association and DIL domains): (malformed) WT + MO1-radil ZDB-PUB-070827-2; (malformed) WT + CRISPR1-radil + CRISPR2-radil ZDB-PUB-221210-9
- nucleolin (nucleolin multifunctional protein): (deformed) ncl<hi2078Tg/hi2078Tg> (AB/TU) ZDB-PUB-220629-7
- uxs1 (UDP-glucuronate decarboxylase 1): (collagen trimer morphology) uxs1<hi954Tg/hi954Tg> ZDB-PUB-110110-31; (extracellular matrix composition) uxs1<hi954Tg/hi954Tg> ZDB-PUB-110110-31; (extracellular matrix decreased size) uxs1<hi954Tg/hi954Tg> ZDB-PUB-110110-31; 8 more
- lef1 (lymphoid enhancer binding factor 1): (morphology) WT + MO1-lef1 ZDB-PUB-051019-12; (morphology) WT + MO2-lef1 ZDB-PUB-051019-12
- pak1 (p21 protein (Cdc42/Rac)-activated kinase 1): (malformed) WT + MO1-pak1 ZDB-PUB-140513-498
- rfc5 (replication factor C (activator 1) 5): (morphology) rfc5<ck171a/ck171a> ZDB-PUB-241008-4
- tp73 (tumor protein p73): (malformed) WT + MO1-tp73 ZDB-PUB-050105-1; (shape) WT + MO1-tp73 ZDB-PUB-050105-1
- ece1 (endothelin converting enzyme 1): (hypoplastic) WT + MO2-ece1 + MO4-tp53 ZDB-PUB-170122-1
- fn1a (fibronectin 1a): (morphology) fn1a<tl43c/tl43c> (AB/TU) ZDB-PUB-220623-10; (decreased size) fn1a<tl43c/tl43c> (AB/TU) ZDB-PUB-220623-10; (disorganized) fn1a<tl43c/tl43c> (AB/TU) ZDB-PUB-220623-10
- sox9a (SRY-box transcription factor 9a): (decreased amount) WT + MO2-sox9a + MO3-sox9a ZDB-PUB-081029-15; (aplastic) sox9a<hi1134Tg/hi1134Tg> ZDB-PUB-040708-1
- mia3 (MIA SH3 domain ER export factor 3): (deformed) mia3<mw92/mw92> ZDB-PUB-210114-16
- unm_tft30: (aplastic) unm_tft30<tft30/tft30> (AB) ZDB-PUB-110119-23
- itpr1b (inositol 1,4,5-trisphosphate receptor, type 1b): (decreased mass) WT + MO3-itpr1b ZDB-PUB-210323-7; (decreased mass) WT + MO4-itpr1b ZDB-PUB-210323-7
- arhgef38 (Rho guanine nucleotide exchange factor 38): (malformed) WT + CRISPR1-arhgef38 + CRISPR2-arhgef38 ZDB-PUB-221210-9
- gnptab (N-acetylglucosamine-1-phosphate transferase subunits alpha and beta): (morphology) WT + CRISPR1-gnptab + CRISPR2-gnptab + CRISPR3-gnptab + CRISPR4-gnptab ZDB-PUB-220914-16; (collagen type II trimer increased amount) y1Tg + MO2-gnptab ZDB-PUB-091023-51; (chondrocyte development process quality) y1Tg + MO1-gnptab ZDB-PUB-150926-4; 9 more
- faf1 (Fas associated factor 1): (decreased size) WT + MO2-faf1 ZDB-PUB-110214-3; (decreased size) WT + MO1-faf1 ZDB-PUB-110214-3
- runx3 (RUNX family transcription factor 3): (aplastic) WT + MO1-runx3 ZDB-PUB-121206-47
- mpzl1l (myelin protein zero-like 1 like): (malformed) WT + MO2-mpzl1l ZDB-PUB-140529-6
- fam20b (FAM20B glycosaminoglycan xylosylkinase): (hypoplastic) fam20b<b1125/b1125> (AB) ZDB-PUB-110914-16; (hypoplastic) fam20b<b1127/b1127> (AB) ZDB-PUB-110914-16
- ccn2a (cellular communication network factor 2a): (cartilage development disrupted) WT + CRISPR10-ccn2a + CRISPR11-ccn2a ZDB-PUB-241107-10
- ttc8 (tetratricopeptide repeat domain 8): (aplastic) WT + MO3-ttc8 ZDB-PUB-080501-6
- sparc (secreted protein, acidic, cysteine-rich (osteonectin)): (morphology) AB + MO3-sparc ZDB-PUB-080429-7
- hyd: (mislocalised posteriorly) hyd<m205/m205> (AB) ZDB-PUB-970210-31
- smc3 (structural maintenance of chromosomes 3): (cartilage development disrupted) WT + MO1-smc3 ZDB-PUB-141108-5
- msx1a (muscle segment homeobox 1a): (hypoplastic) AB + MO1-msx1a ZDB-PUB-060501-3
- pkn2a (protein kinase N2a): (absent) WT + MO1-pkn2a ZDB-PUB-151109-1; (decreased size) WT + MO1-pkn2a ZDB-PUB-151109-1
- inka1a (inka box actin regulator 1a): (decreased size) WT + MO1-inka1a ZDB-PUB-070303-29
- ext2 (exostosin glycosyltransferase 2): (extracellular matrix composition) ext2<to273b/to273b> ZDB-PUB-110518-25; (poly(ethylene imine) spatial pattern) ext2<to273b/to273b> ZDB-PUB-110518-25; (deformed) ext2<to273b/to273b> ZDB-PUB-110110-31; 2 more
- tapt1b (transmembrane anterior posterior transformation 1b): (malformed) AB + CRISPR1-tapt1b ZDB-PUB-150916-17
- sdc4 (syndecan 4): (morphology) ba2Tg + MO2-sdc4 ZDB-PUB-080415-10; (morphology) WT + MO1-sdc4 ZDB-PUB-080415-10
- unm_tft93: (morphology) unm_tft93<tft93/tft93> (AB) ZDB-PUB-110119-23
- prdm16 (PR domain containing 16): (decreased distribution) prdm16<co1006/co1006> ZDB-PUB-200212-13
- aldh7a1 (aldehyde dehydrogenase 7 family, member A1): (morphology) AB/TL + MO2-aldh7a1 ZDB-PUB-140710-9
- disc1 (DISC1 scaffold protein): (malformed) WT + MO3-disc1 ZDB-PUB-090706-20; (malformed) WT + MO4-disc1 ZDB-PUB-090706-20
- nolc1 (nucleolar and coiled-body phosphoprotein 1): (hypoplastic) WT + MO1-nolc1 + MO2-nolc1 ZDB-PUB-120202-16; (chondrocyte disorganized) WT + MO1-nolc1 + MO2-nolc1 ZDB-PUB-120202-16; (chondrocyte increased size) WT + MO1-nolc1 + MO2-nolc1 ZDB-PUB-120202-16; 2 more
- smc1al (structural maintenance of chromosomes 1A, like): (cartilage development disrupted) smc1al<hi1113aTg> ZDB-PUB-141108-5
- lyset (lysosomal enzyme trafficking factor): (morphology) WT + CRISPR1-tmem251 + CRISPR2-tmem251 + CRISPR3-tmem251 + CRISPR4-tmem251 ZDB-PUB-220914-16
- b3gat3 (beta-1,3-glucuronyltransferase 3 (glucuronosyltransferase I)): (extracellular matrix composition) b3gat3<hi307Tg/hi307Tg> ZDB-PUB-110110-31; (deformed) b3gat3<hi307Tg/hi307Tg> ZDB-PUB-110110-31; (extracellular matrix composition) b3gat3<hi307Tg/hi307Tg> ZDB-PUB-110518-25; 5 more
- bmp3 (bone morphogenetic protein 3): (hypoplastic) WT + MO1-bmp3 ZDB-PUB-120813-6; (hypoplastic) WT + MO2-bmp3 ZDB-PUB-120813-6
- polr1c (RNA polymerase I and III subunit C): (hypoplastic) polr1c<hi1124Tg/hi1124Tg> ZDB-PUB-160725-1
- myo18b (myosin XVIIIB): (malformed) myo18b<pc26/pc26> (TU) ZDB-PUB-170121-6
- pak4 (p21 protein (Cdc42/Rac)-activated kinase 4): (morphology) EKW + MO3-pak4 + MO4-pak4 + MO5-pak4 ZDB-PUB-121012-22
- fto (FTO alpha-ketoglutarate dependent dioxygenase): (decreased size) AB/TL + MO2-fto ZDB-PUB-140415-24; (decreased size) AB/TL + MO1-fto + MO4-tp53 ZDB-PUB-140415-24; (decreased size) AB/TL + MO1-fto ZDB-PUB-140415-24
- eya3 (EYA transcriptional coactivator and phosphatase 3): (morphology) WT + MO1-eya3 ZDB-PUB-210123-10
- unm_tft75: (hypoplastic) unm_tft75<tft75/tft75> (AB) ZDB-PUB-110119-23
- clcn7 (Cl-/H+ antiporter 7): (morphology) AB + MO1-clcn7 ZDB-PUB-190315-5
- prim1 (DNA primase subunit 1): (morphology) prim1<rw255/rw255> (RW) ZDB-PUB-080306-9
- nrarpa (NOTCH regulated ankyrin repeat protein a): (morphology) WT + MO1-nrarpa ZDB-PUB-051019-12
- col11a2 (collagen, type XI, alpha 2): (disorganized) WT + MO1-col11a2 ZDB-PUB-090731-13
- col11a1a (collagen, type XI, alpha 1a): (disorganized) AB + MO4-col11a1a ZDB-PUB-200904-1; (disorganized) AB + MO1-col11a1a ZDB-PUB-200904-1
- tfap2e (transcription factor AP-2 epsilon): (hypoplastic) AB/TL + MO3-tfap2e ZDB-PUB-250109-32; (hypoplastic) AB/TL + MO2-tfap2e ZDB-PUB-250109-32
- b4galt7 (beta-1,4-galactosyltransferase 7): (morphology) b4galt7<hi1516Tg/hi1516Tg> ZDB-PUB-040708-1; (morphology) b4galt7<hi4063aTg/hi4063aTg> ZDB-PUB-040708-1; (chondrocyte disorganized) hu5910Tg + MO2-b4galt7 (AB) ZDB-PUB-191223-18
- mef2ca (myocyte enhancer factor 2ca): (deformed) mef2ca<b1086/b1086> (AB) ZDB-PUB-140108-17
- wnt10a (wingless-type MMTV integration site family, member 10a): (morphology) WT + MO1-wnt10a ZDB-PUB-171128-21; (morphology) WT + MO2-wnt10a ZDB-PUB-171128-21
- kmt2d (lysine methyltransferase 2D): (lacks parts or has fewer parts of type palatoquadrate cartilage) kmt2d<zy59/zy59> (AB) ZDB-PUB-190904-3
- rps19 (ribosomal protein S19): (malformed) WT + MO2-rps19 ZDB-PUB-080610-9
- htt (huntingtin): (morphology) WT + MO1-htt ZDB-PUB-091005-11
- rad21a (RAD21 cohesin complex component a): (cartilage development disrupted) WT + MO2-rad21a ZDB-PUB-141108-5; (cartilage development disrupted) rad21a<hi2529Tg> ZDB-PUB-141108-5
- ddb1 (damage specific DNA binding protein 1): (decreased size) ddb1<m863/m863> ZDB-PUB-150801-8; (hypoplastic) ddb1<m863/m863> ZDB-PUB-150801-8
- foxi1 (forkhead box i1): (mislocalised posteriorly) foxi1<m271/m271> (AB) ZDB-PUB-970210-31
- meis2a (Meis homeobox 2a): (mislocalised) WT + MO3-meis2a ZDB-PUB-130416-20; (fused with cranial cartilage) WT + MO3-meis2a ZDB-PUB-130416-20
- pax9 (paired box 9): (malformed) AB + MO4-pax9 ZDB-PUB-151204-9
- si:dkey-243i1.1 (si:dkey-243i1.1): (malformed) si:dkey-243i1.1<sa22657/sa22657> ZDB-PUB-171117-4
- hspb7 (heat shock protein family B (small) member 7): (malformed) WIK + CRISPR2-hspb7 ZDB-PUB-220514-8; (malformed) WIK + CRISPR1-hspb7 + CRISPR2-hspb7 + CRISPR3-hspb7 ZDB-PUB-220514-8
- nr3c1 (nuclear receptor subfamily 3, group C, member 1 (glucocorticoid receptor)): (morphology) nr3c1<zf3372/zf3372> (AB) ZDB-PUB-200212-17
- msx1b (muscle segment homeobox 1b): (hypoplastic) AB + MO4-msx1b ZDB-PUB-060501-3
- hdac1 (histone deacetylase 1): (aplastic) gz15Tg + MO1-hdac1 ZDB-PUB-080331-6
- rfc2 (replication factor C (activator 1) 2): (morphology) rfc2<ck179a/ck179a> ZDB-PUB-241008-4
- slc35b2 (solute carrier family 35 member B2): (poly(ethylene imine) spatial pattern) slc35b2<to216z/to216z> ZDB-PUB-110518-25; (extracellular matrix composition) slc35b2<to216z/to216z> ZDB-PUB-110518-25; (extracellular matrix composition) slc35b2<to216z/to216z> ZDB-PUB-110110-31; 5 more
- elf3 (E74 like ETS transcription factor 3): (decreased distribution) AB + MO1-elf3 ZDB-PUB-221118-3; (decreased distribution) AB + MO2-elf3 ZDB-PUB-221118-3
- ip6k2a (inositol hexakisphosphate kinase 2a): (hypoplastic) WT + MO3-ip6k2a ZDB-PUB-101101-11
- ptpn11a (protein tyrosine phosphatase non-receptor type 11a): (morphology) WT + MO2-ptpn11a ZDB-PUB-080102-1; (malformed) ptpn11a<hu3459/hu3459> (TL) ZDB-PUB-140513-138
- wnt5b (wingless-type MMTV integration site family, member 5b): (morphology) WT + MO1-wnt5b ZDB-PUB-080102-1; (decreased length) wnt5b<ti265/ti265> ZDB-PUB-970210-12; (decreased size) wnt5b<ti265/ti265> ZDB-PUB-970210-12; 10 more
- gata5 (GATA binding protein 5): (malformed) WIK + CRISPR4-gata5 ZDB-PUB-220514-8; (malformed) WIK + CRISPR4-gata5 + CRISPR5-gata5 + CRISPR6-gata5 ZDB-PUB-220514-8
- taf1 (TAF1 RNA polymerase II, TATA box binding protein (TBP)-associated factor): (immature) taf1<uu1931/uu1931> (AB) ZDB-PUB-190726-3; (immature) taf1<uu1941/uu1941> (AB) ZDB-PUB-190726-3
- unm_tft85: (aplastic) unm_tft85<tft85/tft85> (AB) ZDB-PUB-110119-23
- pkdccb (protein kinase domain containing, cytoplasmic b): (absent) WT + MO1-pkdccb ZDB-PUB-130416-20; (absent) WT + MO2-pkdccb ZDB-PUB-130416-20
- nek1 (NIMA-related kinase 1): (morphology) WT + MO1-nek1 ZDB-PUB-170214-152
- rpz (rapunzel): (morphology) rpz<c14/c14> ZDB-PUB-090731-4
- vdrb (vitamin D receptor b): (morphology) AB + MO2-vdrb + MO4-tp53 ZDB-PUB-190627-2; (hypoplastic) AB + MO2-vdrb + MO4-tp53 ZDB-PUB-190627-2
- lmo2 (LIM domain only 2 (rhombotin-like 1)): (malformed) WIK + CRISPR2-lmo2 + CRISPR3-lmo2 + CRISPR4-lmo2 ZDB-PUB-220514-8; (malformed) WIK + CRISPR3-lmo2 ZDB-PUB-220514-8
